Organism: Drosophila melanogaster
Source: Alliance of Genome Resources disease annotations
Evidence codes: IEA electronic annotation

Associated genes (14):
- caz (cabeza): implicated via orthology, IEA based on TAF15 (Hsa)
- Cht7 (Chitinase 7): marker via orthology, IEA based on CHI3L1 (Hsa)
- ttv (tout-velu): marker via orthology, IEA based on EXT1 (Hsa)
- htl (heartless): marker via orthology, IEA based on Fgfr3 (Rno)
- Idgf2 (Imaginal disc growth factor 2): marker via orthology, IEA based on CHI3L1 (Hsa)
- Cht10 (Chitinase 10): marker via orthology, IEA based on CHI3L1 (Hsa)
- Idgf3 (Imaginal disc growth factor 3): marker via orthology, IEA based on CHI3L1 (Hsa)
- mTor (mechanistic Target of rapamycin): implicated via orthology, IEA based on Mtor (Rno)
- Idgf6 (Imaginal disc growth factor 6): marker via orthology, IEA based on CHI3L1 (Hsa)
- Cht9 (Chitinase 9): marker via orthology, IEA based on CHI3L1 (Hsa)
- Idgf4 (Imaginal disc growth factor 4): marker via orthology, IEA based on CHI3L1 (Hsa)
- Idgf1 (Imaginal disc growth factor 1): marker via orthology, IEA based on CHI3L1 (Hsa)
- Idgf5 (Imaginal disc growth factor 5): marker via orthology, IEA based on CHI3L1 (Hsa)
- btl (breathless): marker via orthology, IEA based on Fgfr3 (Rno)

Further genes annotated to more specific terms (1):
Hr38

Disease: chondrosarcoma
A bone sarcoma that has material basis in cells derived from transformed cells that produce cartilage.
Identifier: DOID:3371
Synonyms: cartilaginous cancer; chondrosarcoma of bone; chondrosarcomas; primary chondrosarcoma of the bone
Parent terms: is a bone sarcoma
Child terms with annotated genes: extraskeletal myxoid chondrosarcoma (1)
